Organism: Mus musculus
Source: Rat Genome Database disease ontology annotations
Evidence codes: IAGP association of genotype and phenotype; IMP mutant phenotype; ISO sequence orthology

Genes annotated directly (5):
- Pten (phosphatase and tensin homolog): IAGP from MouseDO; IMP PMID:9697695; ISO from OMIM; 8 more | susceptibility, ISO PMID:9140396
- Pik3ca (phosphatidylinositol-4,5-bisphosphate 3-kinase catalytic subunit alpha): ISO from ClinVar PMID:28492532; ISO from ClinVar PMID:15016963; ISO from ClinVar PMID:15930273
- Gm36566 (predicted gene, 36566): ISO from ClinVar
- Fgfr2 (fibroblast growth factor receptor 2): ISO from CTD PMID:9002682
- Egfr (epidermal growth factor receptor): ISO from ClinVar

Disease: Cowden syndrome 1
A Cowden syndrome that is characterized by macrocephaly, multiple noncancerous tumors and hamartomas, and dark freckles on the penis, and has material basis in heterozygous germline mutation in the PTEN gene on chromosome 10q23.
Identifier: DOID:0050657
Synonyms: BZS; CS; CWS1; macrocephaly, multiple lipomas and hemangiomata; macrocephaly, pseudopapilledema and multiple hemangiomas; macrocephaly, pseudopapilledema, and multiple hemangiomata
Parent terms: is a autosomal dominant disease; is a hemangioma; is a Cowden syndrome; is a Multiple Primary Neoplasms; is a Macrocephaly; is a Hereditary Neoplastic Syndromes
